Organism: Mus musculus
Source: MSigDB 2026.2.Mm, GO biological process

Members (9):
Bloc1s1, Bloc1s2, Borcs5, Borcs6, Borcs7, Borcs8, Kcnk6, Kxd1, Snapin

Gene set: GOBP_REGULATION_OF_LYSOSOME_SIZE
regulation of lysosome size
Exact source: GO:0062196
